Organism: Macaca mulatta
Source: Gene Ontology annotations
Aspect: molecular function
Evidence codes: IBA biological aspect of ancestor; IEA electronic annotation; ISS sequence or structural similarity

Genes annotated directly (3):
- KCNA5: enables, IEA
- KCNK2: enables, IBA; ISS
- KCNK3: enables, IEA; IBA

Genes annotated directly: enables, IBA; IEA (8):
KCNK10, KCNK16, KCNK17, KCNK18, KCNK4, KCNK5, KCNK9, KCNQ1

Genes annotated directly: enables, IBA (6):
KCNK12, KCNK13, KCNK6, KCNK7, KCNT1, KCNT2

Further genes annotated to more specific terms (4):
KCND1, KCND3, KCNIP2, KCND2

GO term: outward rectifier potassium channel activity
Enables the transmembrane transfer of a potassium ion by an outwardly-rectifying voltage-gated channel. An outwardly rectifying current-voltage relation is one where at any given driving force the outward flow of K+ ions exceeds the inward flow for the opposite driving force.
Identifier: GO:0015271
Parent terms: is a voltage-gated potassium channel activity
Child terms with annotated genes: A-type (transient outward) potassium channel activity (4)
